# resistance to chemicals: decreased (4-aminofolic acid)

Organism: Saccharomyces cerevisiae S288C
Source: Saccharomyces Genome Database phenotype annotations

Genes whose perturbation gives this phenotype (14):
- RAD24 (Rad24p): null, classical genetics PMID:23645753
- DOA1 (Doa1p): null, classical genetics PMID:23645753
- DDC1 (Ddc1p): null, classical genetics PMID:23645753
- TOF1 (Tof1p): null, classical genetics PMID:23645753
- RAD6 (E2 ubiquitin-conjugating protein RAD6): null, classical genetics PMID:23645753
- UBI4 (ubiquitin): null, classical genetics PMID:23645753
- MRE11 (MRX complex nuclease subunit): null, classical genetics PMID:23645753
- DEF1 (DNA damage-responsive RNA polymerase-degradation factor DEF1): null, classical genetics PMID:23645753
- DUN1 (serine/threonine protein kinase DUN1): null, classical genetics PMID:23645753
- RAD5 (DNA helicase RAD5): null, classical genetics PMID:23645753
- RAD50 (MRX complex DNA-binding subunit): null, classical genetics PMID:23645753
- RAD17 (Rad17p): null, classical genetics PMID:23645753
- MRC1 (chromatin-modulating protein MRC1): null, classical genetics PMID:23645753
- SRS2 (DNA helicase SRS2): null, classical genetics PMID:23645753

Parent terms: is a resistance to chemicals: decreased
